Organism: Sus scrofa
Source: Gene Ontology annotations
Aspect: molecular function
Evidence codes: IBA biological aspect of ancestor; IEA electronic annotation; ISS sequence or structural similarity

Genes annotated directly (5):
- MAG (myelin associated glycoprotein): enables, IBA; IEA
- SELP (selectin P): enables, IBA; IEA
- FCN1 (ficolin (collagen/fibrinogen domain containing) 1): enables, ISS
- ADIPOQ (adiponectin, C1Q and collagen domain containing): enables, IEA
- CD22 (CD22 molecule): enables, IBA; IEA

Genes annotated directly: enables, IBA (8):
LOC100515551, K7GLG1, SIGLEC10, SIGLEC14, SELE, SIGLEC5, A0A287B1T9, LOC110261034

GO term: sialic acid binding
Binding to a sialic acid, a N- or O- substituted derivative of neuraminic acid, a nine carbon monosaccharide. Sialic acids often occur in polysaccharides, glycoproteins, and glycolipids in animals and bacteria.
Identifier: GO:0033691
Parent terms: is a carboxylic acid binding; is a carbohydrate derivative binding
